Organism: Rattus norvegicus
Source: miRDB v6.0
Method: targets predicted by MirTarget, scored from 50 to 100; a score above 80 is most likely real

Predicted targets, score 80 to 90 (139):
- Nr2c2 (nuclear receptor subfamily 2, group C, member 2)
- Gramd1a (GRAM domain containing 1A)
- Isoc1 (isochorismatase domain containing 1)
- Atad2 (ATPase family, AAA domain containing 2)
- Kpna2 (karyopherin subunit alpha 2)
- Vldlr (very low density lipoprotein receptor)
- Sike1 (suppressor of IKBKE 1)
- Ankib1 (ankyrin repeat and IBR domain containing 1)
- Celsr2 (cadherin, EGF LAG seven-pass G-type receptor 2)
- Ssh2 (slingshot protein phosphatase 2)
- Pkia (cAMP-dependent protein kinase inhibitor alpha)
- Arhgef18 (Rho/Rac guanine nucleotide exchange factor 18)
- Mospd2 (motile sperm domain containing 2)
- Rab33b (RAB33B, member RAS oncogene family)
- Mink1 (misshapen-like kinase 1)
- Cald1 (caldesmon 1)
- Phaf1 (phagophore assembly factor 1)
- Usp46 (ubiquitin specific peptidase 46)
- Cmtr2 (cap methyltransferase 2)
- Ppp1r21 (protein phosphatase 1, regulatory subunit 21)
- Etv1 (ETS variant transcription factor 1)
- Slc19a2 (solute carrier family 19 member 2)
- Afg1l (AFG1 like ATPase)
- Map3k12 (mitogen activated protein kinase kinase kinase 12)
- Zdhhc1 (zDHHC palmitoyltransferase 1)
- Sox4 (SRY-box transcription factor 4)
- Sh3bp2 (SH3-domain binding protein 2)
- Cep120 (centrosomal protein 120)
- St6galnac3 (ST6 N-acetylgalactosaminide alpha-2,6-sialyltransferase 3)
- Pgm2l1 (phosphoglucomutase 2-like 1)
- Vsx1 (visual system homeobox 1)
- Spns2 (SPNS lysolipid transporter 2, sphingosine-1-phosphate)
- Nfat5 (nuclear factor of activated T-cells 5)
- Sall1 (spalt-like transcription factor 1)
- Pdgfra (platelet derived growth factor receptor alpha)
- Fam117b (family with sequence similarity 117, member B)
- Snx10 (sorting nexin 10)
- Map3k2 (mitogen activated protein kinase kinase kinase 2)
- Cryz (crystallin zeta)
- Rb1cc1 (RB1-inducible coiled-coil 1)
- Fem1c (fem-1 homolog C)
- Erlec1 (endoplasmic reticulum lectin 1)
- Bmpr2 (bone morphogenetic protein receptor type 2)
- Socs6 (suppressor of cytokine signaling 6)
- Arhgap1 (Rho GTPase activating protein 1)
- Sar1b (secretion associated, Ras related GTPase 1B)
- Npat (nuclear protein, co-activator of histone transcription)
- Lactb2 (lactamase, beta 2)
- Mtf1 (metal-regulatory transcription factor 1)
- Tmem196 (transmembrane protein 196)
- Ahnak (AHNAK nucleoprotein)
- Pcsk5 (proprotein convertase subtilisin/kexin type 5)
- Jpt1 (Jupiter microtubule associated homolog 1)
- Actbl2 (actin, beta-like 2)
- Dusp2 (dual specificity phosphatase 2)
- Wasf1 (WASP family member 1)
- Raph1 (Ras association (RalGDS/AF-6) and pleckstrin homology domains 1)
- Arhgap35 (Rho GTPase activating protein 35)
- Ptpn21 (protein tyrosine phosphatase, non-receptor type 21)
- Drd1 (dopamine receptor D1)
- Rap2c (RAP2C, member of RAS oncogene family)
- Psd (pleckstrin and Sec7 domain containing)
- P2rx4 (purinergic receptor P2X 4)
- Dcaf8 (DDB1 and CUL4 associated factor 8)
- Mcm3 (minichromosome maintenance complex component 3)
- Mapre3 (microtubule-associated protein, RP/EB family, member 3)
- Oxr1 (oxidation resistance 1)
- Gigyf1 (GRB10 interacting GYF protein 1)
- Cnot6l (CCR4-NOT transcription complex, subunit 6-like)
- Zbtb9 (zinc finger and BTB domain containing 9)
- Zfp707 (zinc finger protein 707)
- Lzic (leucine zipper and CTNNBIP1 domain containing)
- Adcy7 (adenylate cyclase 7)
- Oas1e (2'-5' oligoadenylate synthetase 1E)
- Pbx3 (PBX homeobox 3)
- Gucy1b1 (guanylate cyclase 1 soluble subunit beta 1)
- Foxj3 (forkhead box J3)
- Pde3b (phosphodiesterase 3B)
- Zbtb44 (zinc finger and BTB domain containing 44)
- Frs2 (fibroblast growth factor receptor substrate 2)
- Trappc14 (trafficking protein particle complex subunit 14)
- Prorsd1 (prolyl-tRNA synthetase associated domain containing 1)
- Cpne4 (copine 4)
- Hs3st5 (heparan sulfate-glucosamine 3-sulfotransferase 5)
- Rgma (repulsive guidance molecule BMP co-receptor a)
- Sema4b (semaphorin 4B)
- Has2 (hyaluronan synthase 2)
- Polr3g (RNA polymerase III subunit G)
- Septin2 (septin 2)
- Agfg2 (ArfGAP with FG repeats 2)
- Ntng1 (netrin G1)
- Fibin (fin bud initiation factor homolog)
- Tsg101 (tumor susceptibility 101)
- Mmp24 (matrix metallopeptidase 24)
- Stk11 (serine/threonine kinase 11)
- Zfp367 (zinc finger protein 367)
- Scamp2 (secretory carrier membrane protein 2)
- Gpr6 (G protein-coupled receptor 6)
- Rock2 (Rho-associated coiled-coil containing protein kinase 2)
- Styx (serine/threonine/tyrosine interacting protein)
- Ulk1 (unc-51 like autophagy activating kinase 1)
- Trpv6 (transient receptor potential cation channel, subfamily V, member 6)
- Fat2 (FAT atypical cadherin 2)
- Scn1a (sodium voltage-gated channel alpha subunit 1)
- Gxylt1 (glucoside xylosyltransferase 1)
- Cyp4a3 (cytochrome P450, family 4, subfamily a, polypeptide 3)
- Camk4 (calcium/calmodulin-dependent protein kinase IV)
- Akap13 (A-kinase anchoring protein 13)
- Egln3 (egl-9 family hypoxia-inducible factor 3)
- Coil (coilin)
- Osr1 (odd-skipped related transcription factor 1)
- Ttc8 (tetratricopeptide repeat domain 8)
- Ndel1 (nudE neurodevelopment protein 1-like 1)
- Ankrd17 (ankyrin repeat domain 17)
- Kif5a (kinesin family member 5A)
- Naa30 (N(alpha)-acetyltransferase 30, NatC catalytic subunit)
- Taok2 (TAO kinase 2)
- Cnot7 (CCR4-NOT transcription complex, subunit 7)
- Arid4b (AT-rich interaction domain 4B)
- Crot (carnitine O-octanoyltransferase)
- Uxs1 (UDP-glucuronate decarboxylase 1)
- Trim3 (tripartite motif-containing 3)
- Ocrl (OCRL, inositol polyphosphate-5-phosphatase)
- Rhoc (ras homolog family member C)
- Tiam1 (TIAM Rac1 associated GEF 1)
- Slc22a23 (solute carrier family 22, member 23)
- Nr4a3 (nuclear receptor subfamily 4, group A, member 3)
- Osbpl5 (oxysterol binding protein-like 5)
- Cc2d1a (coiled-coil and C2 domain containing 1A)
- Golph3l (golgi phosphoprotein 3-like)
- Rbl2 (RB transcriptional corepressor like 2)
- Sds (serine dehydratase)
- Mylip (myosin regulatory light chain interacting protein)
- Cyp4a2 (cytochrome P450, family 4, subfamily a, polypeptide 2)
- Klf9 (KLF transcription factor 9)
- Tle4 (TLE family member 4, transcriptional corepressor)
- Rab5b (RAB5B, member RAS oncogene family)
- Retreg2 (reticulophagy regulator family member 2)
- Efcab14 (EF-hand calcium binding domain 14)

Predicted targets, score 90 to 100 (97):
Plekha3 Rab22a Slc24a2 Entpd7 Sqstm1 Zfp148 Casp8 Stx6 Fbxl5 Usp32 Aak1 Sos1 Zfp9 Nup35 Brms1l Marchf8 F3 Nagk Zfyve26 Kif23 Nkiras1 Btg3 Klf11 Prrg1 Lpgat1
Cd69 Rasd1 Snx8 Epha4 Retreg3 Ddhd1 Zbtb4 Mastl Zfyve9 Tnfrsf21 Capn15 Dennd10 Map3k8 Cercam Ptpn4 Trip10 Pxk Usp24 Acer2 Ogfod2 C1h6orf120 Cmpk1 Fam221a Sall3 Stk17b
Pkd2 Uri1 Clock Tmcc3 Chd5 Gpr63 Tmem127 Ezh1 Dync1li2 Gpr137c Sfmbt1 Neurog1 Rasl11b Pthlh Slc6a5 Zfp512b Vangl1 Slc40a1 Ldlrap1 Tph1 Nedd4l Wdr37 Txnip Fbxo48 Arhgap12
Xrn1 Armc8 Map3k14 Gon4l Bcl11b Limk1 Fyco1 St6galnac6 Atg16l1 Frmd6 Zfp91 Usp3 Ccng2 Npas2 Hbp1 Caps2 Topors Lima1 Cep97 Fcho2 Prr15 Laptm4a

microRNA: rno-miR-106b-5p
